Organism: Homo sapiens
Source: singleCellBase
Tissue: Synovium

Markers, PMID 32499639 (1):
MCAM

Cell type: Mural cells, Synovium
Papers: Notch signalling drives synovial fibroblast identity and arthritis pathology
